PMC10845554__F1
Homo sapiens, Harmonizome dataset PFOCR Pathway Figure Associations 2024

IL-17-producing Treg differentiation (Pathway Figure Optical Character Recognition, )

Study: PMC10845554
Link: https://pfocr.wikipathways.org/figures/PMC10845554__F1.html
Set type: pathway
Association: protein-pathway associations extracted from figures in published literature
Measurement: association by literature curation

Genes (21):
TLR4, AHR, SMAD3, ICOS, MAF, IKZF2, ITGAV, SMAD4, IKZF4, CCR6, STAT3, RORC, SKI, FOXP3, CD4, APC, DDX5, CCR7, IL2, CTLA4, APCS
